microRNA set: chr1 93346092 93352285
Species: Mus musculus
Database: miEAA, miRBase Cluster precursor

microRNAs (2):
mmu-mir-6345 mmu-mir-6902
